GO term: regulation of carbohydrate catabolic process
Species: Gallus gallus
Database: Gene Ontology annotations
Description: Any process that modulates the frequency, rate, or extent of the chemical reactions and pathways resulting in the breakdown of carbohydrates.
Identifier: GO:0043470
Parent terms: is a regulation of carbohydrate metabolic process; is a regulation of catabolic process
Regulates: regulates carbohydrate catabolic process
Child terms with annotated genes: regulation of glycogen catabolic process (1); regulation of glycolytic process (29); regulation of pentose-phosphate shunt (2)
Aspect: biological process
Evidence codes: IEA electronic annotation

Genes annotated directly (1):
- SCARB2 (scavenger receptor class B member 2): involved in, IEA

Further genes annotated to more specific terms (31):
SLC2A6, OGT, EIF6, CBFA2T3, TIGAR, P2RX7, NCOR1, MTNR1B, PPARA, FLCN, AAED1, EP300, APP, HIF1A, ALDOB, INSR, MTNR1A, IGF1, TRIM63, PRKAG2, PSEN1, UCHL1, FBP1, PPP2CA, JMJD8,
GPR50, PRKAG1, PFKFB1, PHKA1, SRC, MLXIPL
